Gene set: segment polarity determination (GO:0007367)
Species: Drosophila melanogaster
Database: FlyEnrichr library GO Biological Process 2018
Set type: genes annotated to a Gene Ontology biological process

Genes (37):
- wls (wntless)
- AGO2 (Argonaute 2)
- frc (fringe connection)
- Apc2 (Adenomatous polyposis coli 2)
- dsh (dishevelled)
- fu (fused)
- fz2 (frizzled 2)
- rdx (roadkill)
- Axn (Axin)
- gsb (gooseberry)
- kn (knot)
- lgs (legless)
- ci (cubitus interruptus)
- bcd (bicoid)
- dally (division abnormally delayed)
- pan (pangolin)
- SoxN (SoxNeuro)
- stan (starry night)
- pygo (pygopus)
- Apc (APC-like)
- Dcr-1 (Dicer-1)
- arm (armadillo)
- Cow (Carrier of Wingless)
- rasp (rasp)
- sgg (shaggy)
- dlp (dally-like)
- gsb-n (gooseberry-neuro)
- sgl (sugarless)
- hh (hedgehog)
- en (engrailed)
- arr (arrow)
- Egfr (Epidermal growth factor receptor)
- fz (frizzled)
- sfl (sulfateless)
- AGO1 (Argonaute-1)
- nkd (naked cuticle)
- wg (wingless)
